Organism: Homo sapiens
Source: Enrichr library Rummagene transcription factors
Set type: gene sets mined from supplementary tables of open-access papers
Resource: https://rummagene.com/

Genes (1256):
HDLBP, RALBP1, TSPOAP1, MYLK4, GPATCH1, KLHDC4, ELOVL5, VAV1, PPP3CB, ATF7IP2, PPP1R14C, PTTG1IP, FLG2, CCDC28B, BACH2, SLC38A8, UCK2, PIK3R5, LTBP3, PLCXD2, PSAP, NAPG, LTF, SCN3A, MANSC1,
NPHP4, HMOX2, ACTN4, IGLL5, IDH2, IL12RB2, CHMP7, CYP2D7, SH3BP2, PLAGL1, MAFK, GRM5, MAPK13, HACL1, COL4A2, DDX46, NEGR1, MX1, ANK2, TERT, EPB41, KHK, TBC1D22A, MGMT, MTR,
ZBP1, VDR, LRRC3B, MMP2, CCDC91, PCNX2, ATOSB, PRNP, GLT8D1, SLC8B1, SUPT4H1, ST3GAL1, ERGIC1, MX2, CCM2, ZNF821, SNTB1, DYM, PRDM16, ZMIZ1, SCUBE1, PIK3R1, SMC6, IQCJ-SCHIP1, CLCA1,
KRT10, ACOT7, BMP2K, HM13, FRMD5, MCTP1, FADS2, KCNMB3, INTS13, EDA, TCEA1, ANKS1A, TNFAIP8, NUP160, SLC4A4, TOX, ETV5, PATL1, TENM2, DFFB, SLC22A1, RGS6, SORL1, STAU2, IDNK,
CCNY, BCAR3, HNRNPM, SLC51A, ARSJ, SMAD3, ADAMTS19, PTPRK, LAX1, RUNX1, RNPEPL1, SPACA3, FGR, OSBPL3, CSTPP1, NRROS, HELZ, SART1, PNMA1, HECW1, AMZ1, PTPRE, LRRC4C, B4GALNT2, CCDC70,
ADAM2, AFF3, EVL, SPINK4, SHISA5, TTLL11, SLAMF6, GSR, MARK2, EEF1D, PPP2R3A, ENTPD1, MUC4, CALM2, GNB1L, CDKAL1, ARHGEF3, USP36, DCUN1D1, VCL, ANKRD44, MAP1LC3B2, RPL34, LIN28A, FAM13A,
TAMALIN, RAI1, SLC25A17, TRIM55, GALNT2, ST6GALNAC1, PFDN1, CCND3, CD276, VAC14, RAB31, SEMA4A, ZFAND3, GPC6, SLC7A6, BAIAP2, TPST2, NOM1, ELF1, TOP1MT, SEPTIN6, PLCL2, RHOBTB2, EMID1, BCL2,
RNF149, RAP1GAP, LMNB1, TBC1D10A, TRIB2, ARHGAP26, CHST12, MOGAT1, RNLS, GLG1, BCR, CD47, POMP, RNASE10, ST3GAL2, EMCN, XPA, PGAP3, ARHGAP10, SHANK2, PRR3, PVALB, MECP2, TMEM164, TTC19,
LBR, UROC1, MYO1G, GAS2L1, MAML3, TBPL1, LPAR6, NSMCE2, LMBR1, SVIP, NAA40, ZCCHC14, LDLRAD4, ZDHHC18, SLC7A5, PDP1, CHCHD2, RSAD2, PIK3CB, SH3TC1, IDH3A, FOSL2, CACNA2D4, APOH, CNIH3,
STAT3, BRI3, IFNL2, ADA, MZB1, MTF2, LNPEP, FARS2, ICA1, PGK1, EPHA3, STOML2, ACSF3, STRBP, PLCG1, TRIM17, SLCO2A1, INPP5F, FNTB, CD28, MRPS25, SLIT1, PNPT1, ABHD12B, WDR81,
ATXN1, PRKCA, OR2C1, MYOM2, TBC1D7, MED12L, SEC31B, ARHGEF6, ZNRF1, ATXN1L, ADARB1, ZNF280D, CLNK, RFTN1, NIN, EZH1, PPP1R16B, MATR3, NBAS, KAT7, RTKN2, INTS7, SH3TC2, ESR1, MSRA,
SPOCD1, MAP2K5, DMTN, MYO7B, HSD17B12, ARPP21, PRDM15, ETFA, MTIF3, SYNE3, GRAMD2A, STARD9, KMT2A, ACSL6, PRR5L, GGA2, ME3, EZR, SLC1A1, IFNL3, CABLES1, TNRC6C, PFKFB4, COL15A1, GNA15,
KDM4C, MKRN3, SLC4A3, ST7, CACNB1, DLG2, NEK3, CYTH4, ITPR1, SAMSN1, ST8SIA1, SPRN, IFIT1, IGF1R, ACTA1, AKR1C1, CYFIP2, BCL9L, APOBEC3B, GIMAP4, NEDD9, NCOR2, RAB11FIP4, WT1, SPN,
LRRC38, DAPK1, RCBTB2, ZC3H3, GUK1, STYK1, RIPOR1, PYHIN1, CXCR5, PRKCQ, SLC44A1, TMBIM6, TK2, DCUN1D3, PARD3B, WASHC3, FGD5, RAF1, RAB33B, FAS, MIGA2, GZMA, STON2, KSR2, SMCO1,
PPP4R1, THRAP3, TNK2, SPECC1, GM2A, CTNNA2, MYB, CASKIN2, VWDE, TMEM131L, IFITM2, CMTR1, STAMBPL1, TNFRSF10A, ALDH1A2, ACADM, FAM3B, CCNJL, BCAR1, NUP133, KIF1B, NUS1, CD33, SMPD3, RBFOX2,
SUSD4, MAVS, ADAM10, MTFR1, CCR9, SLC22A2, ARHGAP31, NDST3, FARSA, SYT12, ZNF683, ATP2B2, CELF6, DENND5A, SRSF5, CDH4, ICOS, ALG1L2, ADD3, SLC48A1, INSIG1, KANSL1, ADCYAP1, JUND, ERI1,
PHF21B, IFNAR1, PLA2G15, CHST11, ADORA2B, PLCB1, NNMT, RHPN1, GRID1, CDK15, PIK3C2B, PDGFC, E2F2, TNFAIP3, SLC25A38, SNX31, WDPCP, HIBCH, CPLX1, CEP70, ARHGEF28, HHIP, PEX14, MAPRE2, SMIM3,
COL4A4, CSF2RB, SYCE2, PRIMPOL, PSTPIP2, HIVEP3, SELENOW, GSTA2, MALT1, CLCNKA, FPR3, GFRA1, SVOPL, DOP1B, PPARA, ALG1, RBL1, MAP3K8, PDLIM1, JAML, UBASH3A, DIP2B, ACIN1, SENP7, PTPRC,
PRKDC, TOX2, CYP11A1, WDR1, ACOXL, ZAP70, EEF2K, PI16, HEMGN, LCP1, ASB10, GABRB2, LSM4, FBXL12, DGKH, DGKZ, CDH13, INPP4B, PPP1R9B, IL17RA, CTR9, ZNF750, EIF1, JCHAIN, SNX13,
RBBP8, BCL2L1, LPXN, NFATC1, NUDT5, KMT2E, CNIH2, NAF1, LCK, CEP63, MMD, PTCH1, AHI1, LAMA3, RCSD1, NKD2, SPTBN1, SPTAN1, GMDS, PCDH9, ATP2A3, NRG1, NUDT16L1, CDCP1, TRAF5,
CHCHD2P9, TNRC6B, SLC12A7, OSBPL5, GSTA5, PDE11A, PTPN2, MSN, ALS2, TRIP4, NAP1L5, TMCO2, BAIAP2L1, FOXJ3, TRA2B, PLA2G2C, USP7, NOXRED1, SLC44A5, SMAD6, GRK6, FUCA1, STAM, FASN, TBC1D4,
DAB2, ITGA6, GNAQ, NBEAL2, ECHDC3, MYO18A, MARCHF1, TGFBR1, COX8A, EPS15L1, RPN1, VAV2, DMRTB1, PCCA, ATP5MJ, FRYL, MAPK14, FRMD4A, NCOA7, PTGER3, PLLP, CUBN, COTL1, HMGB1, SLC25A37,
REPIN1, SYT1, LMTK2, NAA15, AKR1C3, ABCE1, SFN, SPAG5, SLC25A44, MORC4, KATNIP, ATP2B4, ANXA11, MTSS2, DEF6, TMPRSS15, SUSD1, PLAAT5, MAL, PTPRG, ZFPM2, UTRN, EPHB6, TMEM41B, CRTC3,
ARHGAP25, ARL8B, BIRC3, TBC1D10C, API5, CLEC4D, SBK1, XPNPEP2, FAM124B, PCMTD2, TAF3, TNFRSF10C, TULP4, NRTN, SCN2B, H2AZ2, SEC61A2, KCNMA1, RHOH, USPL1, GLRB, VPS13B, DBI, ATP6V1F, TGFBR2,
ZNF521, MYT1L, SARDH, SIRT5, LHPP, RTN4, APOBEC3H, AZI2, FAT1, CRADD, TMEM132D, OR10H2, PPARD, KRT73, DCLK3, GFM1, PLCE1, DNAJB8, TNFRSF10B, UTP3, STEAP2, FLT1, RASAL3, PITPNM2, NFE2,
HBS1L, VAT1, INSC, UPF3A, MTF1, PYGB, ZNF423, TCF12, ACSBG1, NECTIN1, CMTM1, CELA1, RASSF4, AZIN1, ESYT2, TPM4, ATP6V0E2, NUP98, ACVR1B, DGLUCY, RAPGEF6, PARD3, TMEM201, SLC16A3, TFDP2,
FOXB1, GRAMD4, SH2D2A, PRSS3, MYO3B, PRKCB, PEBP4, CEP112, ADTRP, LZTFL1, OXNAD1, TFRC, RNF168, SRSF10, SCN7A, GSE1, VANGL1, CD44, XIRP2, TTYH1, AKR1C2, MGRN1, ZBTB16, TMED8, BMS1,
TSEN54, HS3ST2, MIER2, NOP53, TLE6, FPR2, TSPAN7, KCNH2, WDR36, LRP12, DNAH14, EPG5, DUSP10, HNF1A, RAD51B, MARCHF8, ADORA2A, EXOC4, SLC2A9, TMC8, SLC8A3, HDAC7, SIGLEC24P, KIAA1549, PLCG2,
SAXO6, RNF8, RASA3, NEK10, WFS1, UBE2E2, CPA4, PPM1L, STK11IP, UCP3, AKNA, BICD1, DIAPH1, FYCO1, RAB8A, BTBD9, LAIR2, TET3, CYSTM1, PDZD8, ATP6V1D, USP35, MPHOSPH9, RASGEF1B, KDM8,
LATS2, FH, RGS16, IRAG1, YWHAG, ADAR, POMC, ANKRD27, LRIG1, CD300A, ETS1, DPEP1, CYP2J2, CLCNKB, POLE, PTP4A2, DCT, CCBE1, FLNB, TRMT10C, CACUL1, CA5A, LAMC2, TIMM22, TRAT1,
GIMAP6, SDCCAG8, STAT1, SATB1, NXN, PLAAT3, ETV1, C9, RB1, GLIPR1, FOXK2, GSTA3, ATOH8, UCP2, GLS, KLF13, POLR2M, CARNS1, ZMAT5, RNF43, ZNF689, DUS3L, CYTH1, ENOX2, SLC25A30,
SEC14L5, BBX, PPAN, OR10H5, EOMES, TOP1, APOBEC3D, AFF1, CELF2, ARL5C, ABCC1, CRPPA, SMCO2, RPS9, TAF8, TPCN1, FRS3, B4GALNT4, RAB6B, PYGM, BNIP3L, ZNF445, MXRA7, SPRED2, TBC1D8,
ZP1, CHRNA5, ALK, PRSS1, PPM1H, SYTL2, NUP153, CYBB, CNST, JARID2, USP54, RYR3, XPO4, MAP1LC3B, RMI2, ZNF414, PUDP, SERINC5, ELMO1, TNFRSF10D, SPNS3, RIPOR2, EFCAB14, TRIM8, RNF130,
CARS1, DAPK2, SMIM20, DNAJC5B, KIF3B, PRKAB1, ACVR1, PELI2, BIRC2, HDAC4, TIAM1, CMIP, PPP4R2, TGFBR3, SH3RF3, PLCH1, TNFRSF21, IGHMBP2, APBA2, CBFA2T3, PHF19, RAP1B, IPO7, PCYT1A, HECTD1,
KCNJ10, MTSS1, MAP2K2, CCN4, STX3, ANKRD46, EXOG, ATP11B, BCL7A, PPP1R13B, STK4, PIP4K2A, RBMS1, LANCL3, TSPAN2, MIDEAS, PLIN3, RAP2A, TDRD9, SH3GL3, CHERP, RHCG, DYNLL1, STARD3NL, TSHR,
FSTL4, PRSS3P2, BCL6, FABP12, SLC43A3, FARP2, NXT1, NAALADL2, CARHSP1, IFIT1B, GSG1L, CD82, CDC14B, C1D, SPRY1, GTF2A1, AUH, A1CF, TENT4A, RAB11FIP1, DNAJB12, BBC3, IL21R, CYTH2, IQGAP2,
BAP1, IKZF3, PTK2B, CHD6, DPF3, NR2C2, IL33, SIDT1, GADD45G, IFNL1, STK17B, PREX2, SRP14, PHC2, LATS1, GSTA1, SBF2, ITFG1, F13A1, TPK1, PPAN-P2RY11, DUSP1, HHAT, GCNT1, NOTCH3,
CPLANE2, DTHD1, RHBDD1, SGIP1, SFXN2, ZNRF3, CDT1, SUMO3, TBC1D5, R3HCC1, TMSB4X, SLC35B1, ZXDC, LAMA4, UBASH3B, NAPA, TANGO6, SNAI2, BIN2, RNASEH2B, ISCU, COPZ1, EEPD1, H6PD, IFIT3,
ANGPTL6, UMODL1, CD53, SIGLECL1, AMMECR1, RNF144A, HEPACAM, DENND1A, HEXA, TRMO, EPS8L3, B3GALNT2, BPTF, FERMT2, MED15, DNAJB6, AKR1C4, ERG, FBLN2, MYO18B, SIGLEC1, TCF7, CDYL, ADIPOR2, PHF7,
GTF2IRD1, ISM1, DAB2IP, ZNF438, ARID4B, HTRA3, HNRNPF, VSX1, CEP85L, SNRPF, YEATS2, MSI2, SLC16A5, SLC35E1, PLCL1, ORC3, RCN1, UBR4, CDC42EP3, MYLK, PPP2R2C, APOBEC3G, PLEK2, ZFP91, TASP1,
EMP3, INTS1, APOBEC3F, KCNN2, FCHSD2, CLEC2D, PKIG, HPSE, RALGPS1, SSH2, SKOR1, RARRES2, LCMT1, TMEM165, AHDC1, OR4D1, NOSIP, PUM1, ZBTB21, RLF, GAS7, SLC23A1, PRSS2, THEMIS, CHRNB3,
TMCC3, PPM1F, PAN3, RFX8, SLC2A6, CNTRL, ATL2, USP20, VSNL1, NT5C2, ZNF784, ATF6, TMEM72, MED13L, MICAL3, ITGAL, ZBTB7A, ARL3, CDC16, CHURC1-FNTB, LAIR1, ATF3, SAG, EMILIN1, HMBS,
INPP5B, RBM47, NFATC3, ZNF474, SLC35D4, VPS37B, NTPCR, SOX6, CDH23, GPC5, DOLPP1, CYRIA, DYNC1H1, CEP76, COLEC12, ARHGEF12, IGF1, PTGDR, FPGS, ASPSCR1, ADD1, FSD1L, HDAC1, JPH2, RAB14,
CDC14C, WNK1, TRHDE, DHTKD1, SIPA1L2, NEK7, RASGEF1C, TLK2, PARN, MTNR1A, MBNL2, PRKACB, CD226, GATA2, SLC9A9, FER1L6, HCST, SLC39A11, TBCC, ASPG, METTL24, PGBD5, VPS53, CHRNA9, DIP2C,
RAPGEF1, TIGD5, SLA, MARCHF11, IFITM3, DGKD, TRIM35, MICU1, CPB2, GPR17, PRKG2, AOAH, AK8, PIGL, VAV3, KRT2, SMARCA4, SH3BP5, KIF26B, KREMEN1, B4GALT6, OR10H1, PCNT, CCSER2, FGGY,
CD40LG, ERAP1, BMP10, CRBN, WASHC4, ZSCAN12, HDAC11, MYT1, IGLL1, SEPTIN11, GPX8, NFKB1, SLC25A33, CHD7, ASAP3, PGC, MTG2, FBRS, ADGB, NUP210, ZFYVE21, ETV6, PHB1, RGSL1, MYO5B,
CDKL4, ATG16L1, CDK5RAP3, SORBS1, NAP1L4, ATP2C1, TANC1, LEF1, MTX2, B3GNT3, ADARB2, ACVR2B, CALR, CTCF, THBS4, COMT, CDK6, COG1, GFOD1, APBB1IP, CAPZB, SEPHS2, AP2A2, RETNLB, ADSL,
DPP6, PLAT, SGSM1, SKAP1, MNDA, E2F1, ZNF652, SULF2, SPATS2L, FAM110B, NFKBID, KCTD2, AKAP13, IFRD1, GJC2, SEC14L2, MBP, HAS3, P2RX1, TUSC3, TMC6, GALNT6, KIAA1217, THOC3, NEK4,
IGF2R, NEBL, CD69, PRR7, FGD3, ZFPM1, ZNF846, XRCC1, LCP2, ZBTB7C, DNAJB13, RBM34, GCDH, RALGAPA1, ODAD1, TEP1, PIGM, ELF4, WDR33, S100Z, FLI1, CYP2D6, SLC5A10, OTUD7A, DNTT,
ZDHHC14, TCHH, RAP1BL, INMT, CATSPER3, SSBP2, GABRB3, HIRA, MAX, LRRC1, SIGLEC6, TBC1D2B, CCDC167, TMEM213, DAAM2, GPR174, SYNJ2, NT5M, KCNN3, GCSAM, NCF4, ALDOC, PTCH2, CAPN10, GALNT7,
PTCHD1, MLLT1, TSHZ2, MYO16, ALDH1L2, EDEM1

Gene set: PMC4782046-supp 30.5.508 TableS2.xlsx-TAL1 UTX-co-bound genes-Table S2 List Of TAL1 UTX Co-Bound Genes In Jurkat Cells TAL1
Study: PMC4782046
